# Facies

Organism: Rattus norvegicus
Source: Rat Genome Database disease ontology annotations
Evidence codes: ISO sequence orthology

The appearance of the face that is often characteristic of a disease or pathological condition, as the elfin facies of WILLIAMS SYNDROME or the mongoloid facies of DOWN SYNDROME. (Random House Unabridged Dictionary, 2d ed)

Genes annotated directly (17):
- Mtor (mechanistic target of rapamycin kinase): ISO from ClinVar PMID:21210909
- Msl3 (MSL complex subunit 3): ISO from CTD PMID:30224647
- Jag1 (jagged canonical Notch ligand 1): ISO from CTD PMID:9207787
- Aff4 (ALF transcription elongation factor 4): ISO from CTD PMID:25730767
- Dnmt3a (DNA methyltransferase 3 alpha): ISO from CTD PMID:24614070
- Ccbe1 (collagen and calcium binding EGF domains 1): ISO from CTD PMID:19935664
- Fmr1 (fragile X messenger ribonucleoprotein 1): ISO from CTD PMID:22043169
- Chd8 (chromodomain helicase DNA binding protein 8): ISO from CTD PMID:30670789
- Tet3 (tet methylcytosine dioxygenase 3): ISO from ClinVar PMID:31928709
- Shank3 (SH3 and multiple ankyrin repeat domains 3): ISO from ClinVar PMID:25741868
- Adamtsl2 (ADAMTS-like 2): ISO from CTD PMID:18677313
- Rad21 (RAD21 cohesin complex component): ISO from ClinVar PMID:25741868
- Tlk2 (tousled-like kinase 2): ISO from ClinVar PMID:25741868
- Nup214 (nucleoporin 214): ISO from ClinVar
- Tmem94 (transmembrane protein 94): ISO from ClinVar PMID:32825426
- Man1b1 (mannosidase, alpha, class 1B, member 1): ISO from ClinVar PMID:21763484
- Tbce (tubulin folding cofactor E): ISO from CTD PMID:12389028

Further genes annotated to more specific terms (285):
Acaca Actb Actg1 Adnp Aff2 Agk Amfr Ankrd11 Apob Arid1a Arid1b Arid2 Arsl Asxl3 Atp1a1 Atp1a2 Atr Atxn2l B3gat3 B3glct Bcl11a Bcl11b Bcl2 Begain Bicra
Braf Brf1 Brpf1 Camta1 Ccdc32 Ccnk Cd46 Cd96 Cdh5 Cdk13 Cep120 Cep152 Cers2 Chd3 Chd4 Chd7 Chst3 Cic Cit Ckap2l Clcf1 Clcn5 Cldn11 Cnot2 Cnot3
Cnp Col11a1 Col11a2 Col2a1 Col4a4 Col4a5 Col6a3 Crebbp Cript Crlf1 Ddx3x Ddx6 Disp1 Dkk3 Dlg4 Dohh Dpf2 Dph2 Dscaml1 Dsp Dstyk Ehmt1 Eif5a Emc10 Emilin3
Erc1 Exoc2 Exosc2 Eya1 Fat1 Fbn1 Fbn2 Fbxl3 Fbxo11 Fhl1 Filip1 Fkbp8 Flnb Foxc1 Foxd2 Fra10ac1 Fto Fzd2 Gabra1 Gba1 Gigyf1 Gli2 Glt8d2 Gnb2 Gtf3c3
Haao Hdac4 Herc1 Hesx1 Hmgn2 Hnf1b Hnrnpk Hnrnpr Hpse2 Hras Huwe1 Igf2 Il6st Ints1 Jarid2 Kat5 Kat6b Kcnb1 Kcnj6 Kdm1a Kdm3b Kdm6b Kdm8 Kif11 Kif15
Kif7 Klhl7 Kmo Kmt2a Knstrn Kras Kynu Ldlr Lemd2 Lhx3 Lhx4 Lrig2 Lsm1 Ltbp3 Lyset Lztr1 Madd Maf Man2c1 Map2k1 Map2k2 Med13l Mefv Morc2 Mtrex
Mtss2 Myod1 Nae1 Nalcn Nav3 Ndufa13 Neu3 Nf1 Nf2 Nfib Nfix Nkap Nod2 Ntmt2 Nuf2 Nup205 Otud6b Pam16 Pax2 Pcgf2 Pcnt Pdzd8 Pgm2l1 Picalm Pik3c2a
Pik3ca Pik3cd Pitx2 Pkd1 Pkd1l2 Pkhd1 Plin4 Pnpla6 Poc1a Polr3gl Pou1f1 Ppfia3 Ppp2r3c Prkaca Prkacb Prmt7 Ptch1 Pten Ptf1a Ptpmt1 Ptpn11 Puf60 Pus7 Qrich1 Rab3gap1
Rac3 Ralgapb Ranbp10 Rap1b Rap1gds1 Ren Ret Rit1 Rnf135 Rnu4-2 Rpl10l Rps23 Runx2 Sack1h Satb1 Scn2a Sel1l Sephs1 Setd1a Setd5 Shh Sidt1 Ski Skic2 Skic3
Slc35a2 Slc6a1 Smad4 Smarca2 Smarca4 Smarcb1 Smarcc2 Smarcd1 Smarce1 Smc1a Smc3 Sox11 Sox4 Spag9 Spop Srd5a3 Stk11 Supt16h Taf1 Tapbpl Tapt1 Tbck Tbl1xr1 Tbr1 Tbx1
Tceal1 Tfe3 Thoc6 Tmco1 Tmem147 Tmem67 Tnpo2 Tpcn2 Trio Trip12 Trpm3 Trps1 Ttf2 Tubgcp2 Txnl4a U2af2 Ubap2l Ube3b Ubr7 Umod Unc80 Usp7 Vhl Wbp11 Wbp4
Wdfy3 Wscd2 Zbtb18 Zbtb20 Zbtb46 Zeb2 Zfp148 Zfp668 Zmiz1 Zpr1

Identifier: DOID:9001487
Synonyms: facial dysmorphism
Parent terms: is a Disease Attributes
Child terms with annotated genes: Boomerang dysplasia (1); Kahrizi syndrome (1); urofacial syndrome (2); Baraitser-Winter syndrome (2); cardiofaciocutaneous syndrome (7); Ohdo syndrome, SBBYS variant (3); cold-induced sweating syndrome (4); microcephaly with or without chorioretinopathy, lymphedema, or mental retardation (1); chromosome 17q11.2 deletion syndrome (2); fibrochondrogenesis (2); Mowat-Wilson syndrome (2); syndromic X-linked intellectual disability Turner type (4); macrocephaly-autism syndrome (2); developmental delay, dysmorphic facies, and brain anomalies (1); congenital disorder of deglycosylation 2 (1); combined or isolated pituitary hormone deficiency 1 (4); immunodeficiency 94 (1); intellectual developmental disorder with dysmorphic facies and behavioral abnormalities (1); ReNU syndrome (1); Seckel syndrome 1 (3); neurodevelopmental disorder with cataracts, poor growth, and dysmorphic facies (1); brachycephaly, trichomegaly, and developmental delay (1); neurodevelopmental disorder with speech impairment and dysmorphic facies (1); neurodevelopmental disorder with dysmorphic facies and thin corpus callosum (1); diphthamide deficiency syndrome 2 (1); Snijders Blok-Campeau syndrome (1); impaired intellectual development and distinctive facial features with or without cardiac defects (2); FICUS syndrome (1); neurodevelopmental disorder with ataxia and brain abnormalities (1); neurodevelopmental disorder with dysmorphic facies, brain anomalies, and seizures (1); neurodevelopmental disorder with hypotonia, poor growth, dysmorphic facies, and agammaglobulinemia (1); progressive ataxia absent speech neurodevelopmental disorder with poor growth and dysmorphic facies (1); neurodevelopmental disorder with poor or absent speech, dysmorphic facies, and behavioral abnormalities (1); Clark-Baraitser syndrome (2); trichorhinophalangeal syndrome type III (1); Burn-McKeown syndrome (1); omodysplasia 2 (1); cerebellofaciodental syndrome (1); short stature, hearing loss, retinitis pigmentosa, and distinctive facies (1); intellectual developmental disorder with hypotonia, impaired speech, and dysmorphic facies (1); complex cortical dysplasia with other brain malformations 15 (1); intellectual developmental disorder with ocular anomalies and distinctive facial features (1); congenital myopathy 17 (1); Pierpont syndrome (1); Nicolaides-Baraitser syndrome (2); Stolerman neurodevelopmental syndrome (2); Axenfeld-Rieger syndrome type 1 (2); hereditary spastic paraplegia 23 (1); trichohepatoenteric syndrome (3); Kaufman oculocerebrofacial syndrome (1); metaphyseal dysplasia-maxillary hypoplasia-brachydactyly syndrome (1); C syndrome (1); Ayme-Gripp syndrome (1); geleophysic dysplasia (3); Uruguay faciocardiomusculoskeletal syndrome (1); Filippi syndrome (1); congenital heart defects, dysmorphic facial features, and intellectual developmental disorder (1); spondylometaphyseal dysplasia Megarbane-Dagher-Melike type (1); KBG syndrome (6); Coffin-Siris syndrome (18)
